Organism: Homo sapiens
Source: miEAA, miRPathDB GO Biological process mature

microRNAs (34):
- hsa-miR-103a-3p
- hsa-miR-125a-5p
- hsa-miR-126-3p
- hsa-miR-128-1-5p
- hsa-miR-130b-3p
- hsa-miR-133a-5p
- hsa-miR-133b
- hsa-miR-138-5p
- hsa-miR-145-5p
- hsa-miR-146a-5p
- hsa-miR-1471
- hsa-miR-155-5p
- hsa-miR-15b-5p
- hsa-miR-195-5p
- hsa-miR-200a-3p
- hsa-miR-200c-3p
- hsa-miR-203a-3p
- hsa-miR-205-5p
- hsa-miR-214-3p
- hsa-miR-218-5p
- hsa-miR-22-3p
- hsa-miR-221-3p
- hsa-miR-27a-3p
- hsa-miR-29a-3p
- hsa-miR-301b-3p
- hsa-miR-31-3p
- hsa-miR-320c
- hsa-miR-34a-5p
- hsa-miR-378a-3p
- hsa-miR-5000-5p
- hsa-miR-6820-5p
- hsa-miR-6872-5p
- hsa-miR-9-5p
- hsa-miR-92b-3p

microRNA set: telencephalon development
